# vagina development

Organism: Homo sapiens
Source: Gene Ontology annotations
Aspect: biological process
Evidence codes: IEA electronic annotation; ISS sequence or structural similarity

The reproductive developmental process whose specific outcome is the progression of the vagina over time, from its formation to the mature structure.

Genes annotated directly (4):
- LRP2 (LDL receptor related protein 2): involved in, ISS; IEA
- LHX1 (LIM homeobox 1): involved in, ISS; IEA
- TACR3 (tachykinin receptor 3): involved in, IEA
- RBP4 (retinol binding protein 4): involved in, ISS; IEA

Identifier: GO:0060068
Parent terms: is a female genitalia development
